# UCCUAAC

Organism: Rattus norvegicus
Source: miEAA, miRBase Seed family mature

microRNAs (1):
- rno-miR-3573-3p
